COMPARTMENTS Curated Protein Localization Evidence Scores
Organism: Homo sapiens
Source: Harmonizome
protein subcellular localization evidence scores by manual literature curation

SERPINA5 (protein c inhibitor-tmprss11e complex; A heterodimeric protein complex that contains protein C inhibitor (SERPINA5) and transmembrane protease serine 11E (TMPRSS11E); formation of the complex inhibits the serine protease activity of transmembrane protease serine 11E. (Gene Ontology, GO_0036025))
MAP10, CENPE, RCC2, OR2A4, CTTN, MAP9 (mitotic spindle midzone; The area in the center of the anaphase spindle consisting of microtubules, microtubule bundling factors and kinesin motors where the spindle microtubules from opposite poles overlap in an antiparallel manner. (Gene Ontology, GO_1990023))
GTF2F1, GTF2F2 (transcription factor tfiif complex; A general transcription initiation factor which in humans consists of a heterodimer of an alpha and a beta subunit. Helps recruit RNA polymerase II to the initiation complex and promotes translation elongation. (Gene Ontology, GO_0005674))
ATP5F1B (mitochondrial proton-transporting atp synthase, catalytic core; The hexamer, comprising three alpha and three beta subunits, that possesses the catalytic activity of the mitochondrial hydrogen-transporting ATP synthase. (Gene Ontology, GO_0005754))
OS9, AMFR, DERL1, VCP (hrd1p ubiquitin ligase complex; A multiprotein complex that recognizes and ubiquitinates proteins with misfolded luminal and membrane domains during ER-associated protein degradation (ERAD). In S. cerevisiae, this complex contains the ubiquitin ligase Hrd1p. (Gene Ontology, GO_0000836))
CNGB1 (intracellular cyclic nucleotide activated cation channel complex; A protein complex that forms a transmembrane channel through which cations ions may pass in response to an intracellular cyclic nucleotide binding to the channel complex or one of its constituent parts. (Gene Ontology, GO_0017071))
SUCLG2, SUCLG1 (succinate-coa ligase complex (gdp-forming); A heterodimeric enzyme complex, usually composed of an alpha and beta chain. Functions in the TCA cycle, hydrolyzing succinyl-CoA into succinate and CoA, thereby forming GTP. (Gene Ontology, GO_0045244))
HADHB, HADHA (mitochondrial fatty acid beta-oxidation multienzyme complex; A complex that includes the long-chain 3-hydroxyacyl-CoA dehydrogenase and long-chain enoyl-CoA hydratase activities in two subunits (alpha and beta), catalyzing two steps of the fatty acid beta-oxidation cycle within the mitochondrial matrix. (Gene Ontology, GO_0016507))
RPL38 (translation initiation complex; A ribonucleoprotein complex that contains a ribosome, mRNA, and initiator tRNA; the functional ribosome is at the AUG, with the methionyl/formyl-methionyl-tRNA positioned at the P site. (Gene Ontology, GO_0070992))
LAMP2, ABCC4, HPS4, CD63, ITPR1, SELP (platelet dense granule; Electron-dense granule occurring in blood platelets that stores and secretes adenosine nucleotides and serotonin. They contain a highly condensed core consisting of serotonin, histamine, calcium, magnesium, ATP, ADP, pyrophosphate and membrane lysosomal proteins. (Gene Ontology, GO_0042827))
AP2A1, AP2S1, SGIP1, EPN2, EPS15 (clathrin coat of endocytic vesicle; A clathrin coat found on an endocytic vesicle. (Gene Ontology, GO_0030128))
AQP1, BICD1, PI4K2A, TMEM229A (host cell; A cell within a host organism. Includes the host plasma membrane and any external encapsulating structures such as the host cell wall and cell envelope. (Gene Ontology, GO_0043657))
GPD1, GPD2, GPD1L (glycerol-3-phosphate dehydrogenase complex; An enzyme complex that catalyzes the dehydrogenation of sn-glycerol 3-phosphate to form glycerone phosphate. (Gene Ontology, GO_0009331))
NAA11, NAA15, NAA16, NAA10 (nata complex; A conserved complex that catalyzes the transfer of an acetyl group to an N-terminal Ser, Ala, Gly, or Thr residue of a protein acceptor molecule. In Saccharomyces the complex includes Nat1p and Ard1p, and may contain additional proteins. (Gene Ontology, GO_0031415))
CPAP (gamma-tubulin small complex; A complex usually comprising two gamma-tubulin molecules and two conserved non-tubulin proteins. Some gamma-tubulin small complexes are thought to be the repeating unit making up the core of the gamma-tubulin ring complex. (Gene Ontology, GO_0008275))
RHO, RDH12 (photoreceptor inner segment membrane; The membrane surrounding the outer segment of a vertebrate photoreceptor. The photoreceptor inner segment contains mitochondria, ribosomes and membranes where opsin molecules are assembled and passed to be part of the outer segment discs. (Gene Ontology, GO_0060342))
SARM1, SOX10 (extrinsic component of mitochondrial outer membrane; The component of a mitochondrial outer membrane consisting of gene products and protein complexes that are loosely bound to one of its surfaces, but not integrated into the hydrophobic region. (Gene Ontology, GO_0031315))
AQP1 (symbiont-containing vacuole; Membrane-bounded vacuole within a host cell in which a symbiont organism resides. The vacuole membrane is derived from both the host and symbiont. (Gene Ontology, GO_0020003))
RAD9B, RAD9A, HUS1B, HUS1 (checkpoint clamp complex; Conserved heterotrimeric complex of PCNA-like proteins that is loaded onto DNA at sites of DNA damage. (Gene Ontology, GO_0030896))
MYOM1, MYBPC3, TRIM32 (striated muscle myosin thick filament; Bipolar filaments formed of polymers of a muscle-specific myosin II isoform, found in the middle of sarcomeres in myofibrils. (Gene Ontology, GO_0005863))
MYO7A (myosin vii complex; A myosin complex containing a dimer of class VII myosin heavy chains and associated light chains. Myosin VII (240 kDa) is predicted to be a dimeric molecule with 5 IQ motifs and a tail region with a short stretch of coiled coil followed by two myosin-tail homology (MyTH4) domains, two talin-binding (FERM) domains and an SH3-domain. (Gene Ontology, GO_0031477))
SPTLC2, SPTLC3, SPTLC1, ORMDL3, SPTSSA, SPTSSB (endoplasmic reticulum palmitoyltransferase complex; A dimeric complex of the endoplasmic reticulum that catalyzes S-palmitoylation, the addition of palmitate (C16:0) or other long-chain fatty acids to proteins at a cysteine residue. (Gene Ontology, GO_0031211))
B3GALT6, HID1, HLA-A, TMEM59 (golgi medial cisterna; The middle Golgi cisterna (or cisternae). (Gene Ontology, GO_0005797))
SLC18A3, SYT1, RAB3A (clathrin-sculpted acetylcholine transport vesicle; A clathrin-sculpted lipid bilayer membrane-enclosed vesicle after clathrin release and containing acetylcholine. (Gene Ontology, GO_0060200))
SERPINA5 (protein c inhibitor-plau complex; A heterodimeric protein complex that contains protein C inhibitor (SERPINA5) and urokinase-type plasminogen activator (PLAU); formation of the complex inhibits the serine protease activity of urokinase-type plasminogen activator. (Gene Ontology, GO_0036027))
BUD13 (res complex; A protein complex that is required for efficient splicing, and prevents leakage of unspliced pre-mRNAs from the nucleus (named for pre-mRNA REtention and Splicing). In Saccharomyces, the complex consists of Ist3p, Bud13p, and Pml1p. (Gene Ontology, GO_0070274))
UBE2B, UBE2A, RNF40, RNF20 (hulc complex; A ubiquitin-conjugating enzyme complex that contains two RING finger proteins, which have ubiquitin ligase activity, in addition to a protein with ubiquitin-conjugating enzyme activity; catalyzes the ubiquitination of histone H2B at lysine 119 (or the equivalent residue). In Schizosaccharomyces the subunits are Rhp1, Brl2/Rfp1 and Brl1/Rfp2. (Gene Ontology, GO_0033503))
MARK2, MTCL1 (microtubule bundle; An arrangement of closely apposed microtubules running parallel to each other. (Gene Ontology, GO_0097427))
COL3A1 (collagen type iii trimer; A collagen homotrimer of alpha1(III) chains; type III collagen triple helices associate to form fibrils. (Gene Ontology, GO_0005586))
PI4K2A (host cell membrane; Double layer of lipid molecules as it encloses host cells, and, in eukaryotes, many organelles; may be a single or double lipid bilayer; also includes associated proteins. The host is defined as the larger of the organisms involved in a symbiotic interaction. (Gene Ontology, GO_0033644))
